Pathway: citrullinemia pathway
Species: Homo sapiens
Database: Rat Genome Database Pathway Ontology annotations
Description: The condition represents a group of disorders due to argininosuccinate synthase deficiency. The enzyme is a component of the urea cycle pathway.
Identifier: PW:0002143
Synonyms: citrullinemia disease pathway
Parent terms: is a inborn error of urea cycle pathway
Evidence codes: EXP inferred from experiment

Genes annotated directly: EXP from SMPDB (13):
ASS1, GPT, CPS1, SLC1A4, GLS2, OTC, ASL, GLUD1, SLC25A15, GOT2, SLC25A12, SLC1A5, ARG1
